# ZFP36 (ZFP36 zinc finger CCCH-type)

Organism: Homo sapiens
Source: ChIP-Atlas target genes
Method: ChIP-seq peaks within 1 kb of the transcription start site, averaged over public experiments; at most 1,000 genes are listed

Genes ranked by mean peak score (1000):
PRMT1, SLC25A20, SPOCD1, GTF2H4, TPM4, EGR1, MAP3K14, ZSWIM6, MTHFSD, SMARCC2, ZSCAN25, SCFD1, POLM, ERCC1, RHBDF1, SMYD4, RPA1, TADA1, RHBDL1, CRK, KLHL17, PTK6, DUSP10, ATP6V0E2, PRKD2,
PIM3, SMCO4, ZNF746, UQCR11, HAGHL, CCDC78, RHOF, NBEAL2, SLC12A4, DRAM1, NUDT14, PLAUR, DOCK6, DOCK7, IRF2BP1, CLN6, SNX29, POLD4, NICOL1, SH2D3A, MELTF, SLC38A10, SLC9A8, CCDC71, GTPBP3,
IQCE, YWHAQ, TMC8, TMC6, SH2D5, SACK1G, BTG2, ARHGEF16, ACTB, DENND3, BCAS4, PDE8A, MKNK2, EGR2, MFNG, BEGAIN, SEMA4B, PIDD1, PERP, CNNM3, CSRNP1, GDF11, ZSWIM3, ACOT8, CYRIB,
KISS1R, SLC2A1, SEPTIN2, HDLBP, MTFP1, FEM1C, TGFB1, ZP3, MRPS5, MXD4, BBC3, ZNF2, TTC7A, MCFD2, CARD11, MFSD12, KPNB1, OSM, SYNE3, SPINT2, MCL1, TIPE1, HPS3, PITPNA, EPS8L1,
FSCN1, ADAMTSL5, KIAA0513, CHST12, AIFM3, RNF224, SLTM, NELFB, ECH1, LST1, GAL, LRRC25, RGPD2, RGPD1, GPR78, LZTS3, MYO18A, RBM47, SREBF1, PPP1R14B, MTRNR2L2, NCF1, ATPAF1, HGFAC, ATIC,
INPP5B, LCTL, PRRT3, SRXN1, MTRNR2L8, DEPDC5, THEMIS2, TCIRG1, SPATA2, HLA-DPA1, TMEM126B, DLG2, CIROZ, PKMYT1, VPS52, RPS18, ZCCHC14, RBX1, IRF3, BCL2L12, PPARGC1B, CSK, DUSP5, ALOX5, HJV,
NOC2L, SNUPN, SMU1, CCDC85B, CYB5R3, SRRD, HPS4, CMIP, ABTB1, GGT1, TMEM191C, PSMD9, HPD, TFCP2L1, PRR5, NTAN1, CD81, CTSD, FAM32A, SLC4A11, IPO9, B3GAT3, FBL, PEAK3, TRMT1,
MIER1, DNAI4, RAB3IL1, LRP8, C1RL, GIGYF1, PABIR1, MVB12A, HDAC11, B4GALT1, PDE4A, MRI1, MED7, PDGFRB, CNTRL, C5, HOMER1, MATCAP1, LIMD1, TMEM125, NDUFS5, KCNK15, MTRNR2L9, SF3B6, FAM228B,
CCDC69, GBA1, ATP8B3, PFKFB3, CCDC136, NCF4, DRG2, GAS2L1, TSPAN9, VSIG10L, TESC, NDUFB10, PRR22, CARD6, RAX2, NDEL1, TAL1, SYNGR3, TYROBP, KLC3, DLK2, TNFRSF18, MIIP, C1QTNF8, FBXO44,
FBXO2, CNTNAP1, CCR10, HERC1, ALKBH2, PRKX, KLF11, G6PC3, ZBED1, DHRSX, TMC7, WDR47, SH3GL3, ZSWIM4, SLC25A42, FCHO1, YARS2, GMFG, S100A4, ICAM3, POMGNT1, DPP7, KCNJ4, SH2B3, BICD2,
ALDH1B1, H2BC4, SIAH2, ECE1, CYP2W1, SNN, NEK6, RNF220, VGLL4, TBX21, ISOC2, MBLAC1, SPDEF, OTUD7A, UBR4, MTRNR2L10, FXN, LRRC34, OPA3, NEK7, RAB11B, KHDRBS3, FAM120B, MROH6, ZNF408,
ARHGAP1, KIF19, AGA, ZDHHC24, CSF2RB, ACTN3, NES, FCER2, EIF4A3, BCL10, EML1, THAP12, SPATA20, GVQW3, NAA35, APRT, LCN8, MTRNR2L6, SNX16, CTDP1, PLIN4, TPRA1, PSMF1, FBXO17, KXD1,
PELI3, C1QTNF6, TBC1D12, QSOX2, DGKZ, GFER, PPP1R18, SIPA1L3, PNPLA4, SNPH, H4C3, HSPB7, TTYH3, DHRS3, TIGD6, HMGXB3, RAB7A, HPCAL1, HAUS7, AGAP2, SYMPK, CERKL, SRF, MEOX1, NDUFB4,
STH, HBA1, DNMT3B, ANGPTL6, THUMPD2, PRDM11, DDX46, ALDH3B1, ZSWIM1, VWA8, CMTM8, SHOX2, FGFRL1, ANKRD18B, PYGM, YWHAG, ADAR, SFXN4, MIDEAS, TTF2, ATF1, TMEM191B, PLEKHG2, C11orf86, BCL3,
MINK1, MMP28, TMEM59L, CFDP1, TLX2, TPCN1, TINAGL1, NKX6-3, CACNA1I, RILPL1, AKNA, SIRPA, RAC2, TNFRSF13B, OAS2, FAM78A, TUFT1, TRAFD1, GTF2I, ESAM, VAV1, RHD, SFTPC, CHST2, DRAP1,
C11orf68, MRPL21, IGHMBP2, PIP4P2, REEP6, PCSK4, LOC100129484, TEFM, KLHL32, DACT3, DRC10, PORCN, SH2D3C, GREB1, MRPL34, MEGF8, NR4A1, TMEM37, RHCE, LRP10, WDR74, LRRC27, ACTA2, USHBP1, MRGPRE,
TRIOBP, NMRK2, CNP, FBXL5, TSKU, KLF16, NCOA7, TMCC3, H4C12, NFILZ, KANSL1, H4C4, TRAF2, STS, NSD3, ENG, TEDC1, BCAR1, NFE2, SEMA4F, TMEM161A, CPNE5, COL16A1, DOK4, INTS1,
GCKR, FNDC4, RIPOR1, ZDHHC17, AIM2, NYAP1, KPTN, GRK6, PLIN5, CNN2, TOR4A, EEPD1, SLC35E1, EEIG1, LARP1, NR1H2, NXNL1, KIAA1671, PYROXD2, KRT7, H4C11, CCDC102A, H4C2, ENOSF1, CRYBG2,
DUSP8, H4C8, CASTOR1, SCRN1, EML2, PROSER2, H4C5, LDB3, ASXL1, TCF7, USP31, EGR4, CALR, EIF2B2, TKT, FUT1, FGF21, PRR16, SDCCAG8, POLG, PINX1, TCAP, HMGA1, APC2, RCL1,
G3BP2, ATG14, UBE3B, TTYH2, TPST2, PDK1, GORASP2, H4C15, H4C14, REXO1, NUP210, SPC24, MZT1, BORA, IL17REL, RAD51AP2, FOXI3, PACSIN1, TBCB, KLHL36, SLC8B1, NR2F2, RFTN1, EMC3, COG7,
SYNGR2, CELA3B, IST1, CD55, FKBP8, SPSB1, CAP1, GDPGP1, CIB1, PLCD3, MAGEA3, ACBD4, SLC1A5, SAMD11, HSD17B14, ANKRD54, CNOT1, XCR1, SLC29A1, ZNF446, SIRT6, ANKRD24, MAGEA6, ARHGEF19, CEBPB,
EMID1, SOCS2, B3GNT3, WDR1, EML3, PPFIA3, LINGO1, C19orf73, PABPC1, RASL12, SERPINH1, VIPAS39, ING1, AHSA1, PODNL1, DCAF15, WSCD2, ADGRG1, PDCL3, LPIN3, ICMT, LRCH1, HOXB2, SLC12A3, ZNF530,
RIC8B, WHRN, TMEM54, LENG8, ADAP2, ZNF391, TJP2, ZBTB46, CRACR2A, SMIM11B, SMIM11, VCL, SND1, ELK4, ZNF416, IGSF8, STX4, PRKCA, CTBS, CD19, ZBTB38, SLC25A10, PPP5D1P, CALM3, RHOBTB2,
SRPK2, UBE2L6, PDLIM4, SBF1, COMMD7, SMPD4, MZT2B, MEGF9, XKR7, CLEC16A, MB, SYNPO, POLRMT, CD79B, PRRG2, NOSIP, RPL10, BTBD6, BRF1, SLC44A1, CIBAR2, CCNI2, PGPEP1, TMEM186, PMM2,
ZNF579, TNIP1, PAXBP1, PHOSPHO1, CBX1, DPEP2, SEC22C, IL12RB1, PFKFB4, SLC39A8, CCDC117, VPS35L, TRMT61A, RAB11FIP1, MAGEA2B, MAGEA2, CTNNBIP1, MMP2, YIPF5, OTOF, KCTD16, NKG7, OVOL3, MGAT3, PRMT5,
HSPG2, S100PBP, ANXA6, RASAL1, NDFIP1, KCNMB3, NEFH, ENTPD4, FOSB, CLCNKB, BMF, TRIM35, PTK2B, C1orf198, P4HA2, TRAM2, RPS15A, HSPA12A, TIAL1, FAM193A, ACSL1, ITGA4, CAND2, ZNF91, SULT2B1,
STK16, GLB1L, SNRPA, PRKAR2B, CASP10, RBM33, TMEM87A, S100A9, PLCXD2, NDUFAF1, GANC, VAMP8, TOP3B, SAMD4B, SSUH2, IGF1, ITGB3BP, EFCAB7, CD48, FAM167B, BTBD8, ASAP3, FDXACB1, CFAP68, ASPHD2,
IL1A, SLC39A3, DPP9, FGD2, PRDM1, TIMM44, CLASP2, TIA1, CACYBP, GPR153, ZNFX1, SLC15A3, POLR3E, FBN3, TOR2A, ILF2, GIPC1, VDAC1, PPP1CB, PGLYRP2, RETSAT, KATNB1, LGALS12, CX3CL1, PHKG2,
BAIAP2, PDGFB, SLC13A3, CIITA, STX12, TRPM4, TMEM184C, SRC, TFE3, METTL27, FGFR4, MYL2, HNRNPM, KLF14, PDCD2, CCNB1IP1, CCDC88C, CD83, MAGEA12, CSAG1, ZNF587, ZNF417, RALGDS, ATXN7L2, PLOD1,
NDST2, H3C4, H2BC7, H2AC7, RIMOC1, EPHX1, NDUFS7, CTSW, OCIAD1, DGKE, C17orf67, SNX21, FOSL1, TNRC6B, CXXC5, YIF1B, NKTR, MYBPC3, ZAP70, PSENEN, SNRNP25, POLR3K, ING4, TTLL12, RFX1,
SAMD4A, LIMA1, TMPRSS6, ZNF581, AZU1, SLC25A29, WAS, GPR132, KLK15, CCN5, ITPKC, COQ8B, RPS27A, NSFL1C, CLHC1, INTS6L, PRAME, TKTL1, TEX28, MACIR, CCL22, HYOU1, NR0B2, MSN, POLDIP3,
ERCC6, TMEM200B, TRAPPC9, ZNF548, VPS37B, RSU1, NIPSNAP1, CRYBG3, MCIDAS, SLX1B, SLX1A, RIPK2, BOLA2B, BOLA2-SMG1P6, BOLA2, PTER, RAPGEF6, EED, SLC37A3, NALF1, CYB561, ING2, GMPS, TMEM242, STX16,
MAP1LC3B2, SULT4A1, NT5M, DGCR6L, BTF3L4, MUS81, CRKL, GRAMD1C, DNAJB1, UBQLN4, LAMTOR2, HEXIM1, PRSS53, PDE2A, P2RY6, ZNF621, SYF2, MEA1, KLHDC3, THUMPD1, GATB, CUTC, COX15, H4C9, CYP4F22,
SIRT4, MRPL40, HIRA, RSPO4, RPL32, GPR63, LSP1, GGTLC2, SCP2, JOSD2, H3-3A, GYPB, CCDC116, CDK19, AMD1, C11orf24, ZNF236, TTLL5, NUF2, FBRS, ERG28, CSNK1E, DPP4, ART1, BNIP2,
SMTN, DDX21, CCDC71L, DBR1, CSNK2A2, GRHPR, TEX261, LUC7L2, FMC1-LUC7L2, FMC1, SLC25A1, DLGAP4, IER3, FLOT1, CTDSP1, CRNKL1, CFAP61, ZBTB2, PRKN, PACRG, KNL1, DHDH, RASGRP4, ORC2, SPTBN1,
TBC1D10B, SMPD2, SMARCA2, PPIL6, MYL11, USP17L5, USP17L30, USP17L29, USP17L28, USP17L27, USP17L26, USP17L25, USP17L24, UNC13A, TAGAP, RIN3, RAB3A, ALG1, TMEM101, DYM, DOK7, GJC1, LENG1, L3HYPDH, RSAD1,
MATK, CITED4, PXYLP1, SIRAL2, CST3, BUB3, NKAIN1, ADPRHL1, SBDS, H4C16, H1-3, ATP2A3, API5, PPP1R1B, F5, NIBAN1, C1QTNF2, ZNF296, GEMIN7, QTGAL, ZNF460, NFIC, NEMP1, KRT72, ZNF324,
C5AR2, TEAD3, FBXW11, MTFMT, MXI1, OR1C1, MST1, BDH1, WASL, RAB11A, USP35, KCTD21, ACER2, WNT2B, VCPIP1, PSMB7, C8orf44-SGK3, PRCP, DDIAS, EEF2K, NEURL1, HACL2, NRSN2, ABHD6, TLE4,
SLAMF6, TAF1B, SAMSN1, CELA3A, AKT1, LGI4, TNFSF9, SKIC2, NELFE, CFAP418, ZBTB45, HAPLN4, DIO2, DIPK2A, TRIM45, HOXA9, CTF1, MICU2, PCIF1, SLC61A1, RNASEL, DCLRE1B, AP4B1, TRAPPC2, OFD1,
NUP214, NME1-NME2, NME1, RPN2, PARM1, ITGAX, GAL3ST1, EIF4G2, RPL5, NMUR1, MED13, KIAA1549, COL6A1, PIK3R2, NUP62CL, DNAAF6, FAAP20, HYAL1, CD7, MORC3, TICRR, ZNF138, RB1CC1, SELENOS, ELK3
